microRNA: mmu-miR-1952
Species: Mus musculus
Database: DIANA-TarBase v9

Targets supported by HITS-CLIP (2):
- Hsp90ab1 (heat shock protein 90 alpha (cytosolic), class B member 1)
- Soat1 (sterol O-acyltransferase 1)
